15834136-Table3
Homo sapiens, Harmonizome dataset GeneSigDB Published Gene Signatures

Study: PMID:15834136
Link: http://genesigdb.org/genesigdb/signaturedetail.jsp?signatureId=15834136-Table3
Set type: PubMedID
Association: gene-PubMedID associations by PubMedID of publication reporting gene signature
Measurement: association by data aggregation

Genes (11):
- FABP3 (fatty acid binding protein 3)
- SCD (stearoyl-CoA desaturase)
- COX6A2 (cytochrome c oxidase subunit 6A2)
- CD24 (CD24 molecule)
- ANK3 (ankyrin 3)
- FYN (FYN proto-oncogene, Src family tyrosine kinase)
- CLCN3 (Cl-/H+ antiporter 3)
- ASNS (asparagine synthetase (glutamine-hydrolyzing))
- CPE (carboxypeptidase E)
- SLC7A3 (solute carrier family 7 member 3)
- KLF4 (KLF transcription factor 4)
